Set: RPMI8226_HAEMATOPOIETIC_AND_LYMPHOID_TISSUE
Species: Homo sapiens
Database: Harmonizome dataset CCLE Cell Line Proteomics
Description: Plasma Cell Myeloma cell line (Cancer Cell Line Encyclopedia)
Link: https://depmap.org/portal/cell_line/RPMI8226_HAEMATOPOIETIC_AND_LYMPHOID_TISSUE
Set type: cell line
Association: gene-cell line associations by differential expression of genes across cell lines
Measurement: protein expression by mass spectrometry

Genes (327):
HINT3, USP6NL, AUTS2, FBXL18, TLE1, TM9SF2, EPB41L5, NEBL, GPRASP2, MRPS9, LRP5, NUDT9, SCEL, CLDN6, FLT4, ARHGEF5, FPGS, MTARC2, DTX3L, DCTN3, DPF3, SIAH2, SLC30A9, TBC1D9, DNMT3B,
CD99L2, BTBD2, PTGS1, PRG2, SLC26A6, PRKCQ, LGALS8, SEPTIN8, CEBPA, CCN2, PLXNA2, ATP6AP2, SPTBN1, ARAP1, CMAS, UPF3A, C14orf119, HMGN4, RETSAT, ECM1, ITIH4, MISO1, AP1M1, ZSCAN18, ZMYND11,
SPATS2L, NUP107, SUZ12, SLC1A3, MOB2, AKR7A3, DMAC2L, CD276, CCDC175, EFNB1, PANK4, HLA-C, CENPV, SCAI, MAOA, COL18A1, SLC52A1, SELENON, CAPN2, CDKN2A, RPS6KB1, MRS2, NOSIP, EIF2S1, ELOVL1,
PON2, RRP12, YIPF5, NUSAP1, ALDH1A1, MTRF1, GTF2A2, ASF1A, HDGFL3, GLRX3, HMGB2, ITSN1, DHRS7B, SNU13, CLINT1, SORL1, TNS3, UXS1, ZSWIM8, BCCIP, GAPDH, FAT2, PIP4P2, TIMM10B, PGM2L1,
CD274, DAG1, CELSR1, MOB4, TTC7A, TYW3, DDX51, SMARCD3, NUDT19, AFAP1, SEL1L, MAP4K4, DGKZ, VASP, SELENOM, TFDP1, NUP214, PTMS, BNIP3, KDSR, MSRB2, GRAMD1C, TAOK2, REXO4, ID3,
MYDGF, PPP4R3A, C1GALT1, PGAP6, FUCA2, CCL15, ZSCAN21, SLC25A1, PAXX, TMEM9, NRG1, PDHA1, CRTAP, GSR, EPB41L1, DBN1, ZBED4, DOCK9, CHMP1A, TMEM87A, DHRSX, TNS4, B3GNT2, CPS1, MSH2,
B4GALT5, CTSD, AJUBA, RTRAF, PLAAT3, KRT2, NAA30, RNF167, CAPN1, ACY1, PPIB, DNAJC3, PPP3R1, RPS15, HECTD4, SFT2D3, GMPPA, SLC7A11, RPF2, FAM234B, CTNNB1, MRC2, PNKD, ENO1, SLC41A3,
STC1, WDR45B, GSTK1, HSPE1, SUGT1, SMC3, SNX21, CEL, CSK, CST6, SETMAR, MRPL14, SLC35C1, RAB11FIP2, MTA3, DDR2, CAMKK1, PTPRM, RUVBL1, FANCA, PSMB2, CPNE2, SERPINF1, KRT7, TPM4,
CAMK4, LTBP4, PGK1, NCOA2, CENPB, SGF29, DARS1, ABCC3, COPA, RPL13A, COPG1, PRKACA, PYCR1, ADD3, KBTBD4, PSMB5, RAB20, EFNA5, PLOD1, MED9, CRYM, CAVIN2, SFXN5, XRN1, MKI67,
LCLAT1, CBR1, TNRC6B, NDUFA12, GAPVD1, KYAT1, FAF1, RPP21, TFIP11, COBLL1, EVPL, PPP2R5A, CEP250, ANAPC10, HAT1, AFDN, CEP63, VSNL1, PEX16, SACK1D, ZFHX3, MARVELD2, TXNDC5, BRD1, TRPM4,
UBA2, MEA1, HBE1, RPS7, CLEC16A, SDC2, DOLPP1, ATP6V1H, TOR1AIP2, TSFM, SERPINB3, SUSD5, DLG2, NECTIN3, ZFPM1, ARFRP1, LASP1, MBTD1, COL4A5, AKR1B10, RRBP1, PAG1, LANCL1, PHF1, KIN,
EMC4, SALL1, OTUB1, SPTLC2, MRPL21, CSN1S1, TMX3, TOLLIP, ACSL4, COL14A1, WBP2, G6PD, LMBRD1, RAB3D, NUFIP2, TMEM230, GEMIN4, RPS13, FAHD2B, SLC25A32, NRCAM, DPY30, E4F1, AKAP8, CARS1,
PALD1, PCIF1, AHCYL2, EFTUD2, CTSV, APEH, ADAMTSL4, TONSL, DCAF1, ARID5B, ZNF282, MAU2, DTWD1, H1-4, CNTNAP1, RABGAP1, COX6A1, RPL27A, SOX6, RAB23, ZNF316, NDUFS3, TBC1D10B, TMED1, PRKCE,
GDI2, ACOX1
